# PTPRZ1

Organism: Homo sapiens
Source: Harmonizome dataset Pathway Commons Protein-Protein Interactions
Set type: interacting protein
Association: protein-protein associations from low-throughput or high-throughput protein-protein interaction data
Measurement: association by data aggregation

protein tyrosine phosphatase, receptor-type, Z polypeptide 1. This gene encodes a member of the receptor protein tyrosine phosphatase family. Expression of this gene is restricted to the central nervous system (CNS), and it may be involved in the regulation of specific developmental processes in the CNS. Alternatively spliced transcript variants encoding different isoforms have been described for this gene. [provided by RefSeq, May 2011] (NCBI Entrez Gene Database, 5803)

Genes (19):
- ADD2 (adducin 2)
- ALK (ALK receptor tyrosine kinase)
- ARHGAP35 (Rho GTPase activating protein 35)
- CNTN1 (contactin 1)
- CSK (C-terminal Src kinase)
- CTNNB1 (catenin beta 1)
- ERBB2 (erb-b2 receptor tyrosine kinase 2)
- FYN (FYN proto-oncogene, Src family tyrosine kinase)
- GIT1 (GIT ArfGAP 1)
- HMGB1 (high mobility group box 1)
- ITGAV (integrin subunit alpha V)
- ITGB3 (integrin subunit beta 3)
- LCK (LCK proto-oncogene, Src family tyrosine kinase)
- MDK (midkine)
- PTN (pleiotrophin)
- PXN (paxillin)
- TNF (tumor necrosis factor)
- TNR (tenascin R)
- WAS (WASP actin nucleation promoting factor)

Link: http://www.ncbi.nlm.nih.gov/gene/5803
